# female meiosis chromosome segregation (GO:0016321)

Organism: Drosophila melanogaster
Source: FlyEnrichr library GO Biological Process GeneRIF Predicted zscore
Set type: genes predicted for the term from their co-expression with genes already linked to it

Genes (20):
- polybromo (polybromo)
- Sym (Symplekin)
- Cenp-C (Centromeric protein-C)
- CoRest (CoRest)
- pds5 (precocious dissociation of sisters 5)
- Spc105R (Spc105-related)
- Ino80 (INO80 complex subunit)
- rig (rigor mortis)
- Mgtor (Megator)
- rod (rough deal)
- mu2 (mutator 2)
- Chro (Chromator)
- cmet (CENP-meta)
- nito (spenito)
- Nup358 (Nucleoporin 358kD)
- Nup154 (Nucleoporin 154kD)
- jumu (jumeau)
- Cap-D2 (CAP-D2 condensin subunit)
- BubR1 (Bub1-related kinase)
- Mi-2 (Mi-2)
